# placenta diseases

Organism: Homo sapiens
Source: Harmonizome dataset GAD Gene-Disease Associations
Set type: disease
Association: gene-disease associations curated from genetic association studies
Measurement: genetic association by data aggregation from genome-wide association and other genetic association studies

Genes (7):
- ADRB2 (adrenoceptor beta 2)
- CPB2 (carboxypeptidase B2)
- IL1RAP (interleukin 1 receptor accessory protein)
- IL4 (interleukin 4)
- PLAT (plasminogen activator, tissue type)
- PLAUR (plasminogen activator, urokinase receptor)
- SERPINE1 (serpin family E member 1)
